Disease: frontotemporal dementia and/or amyotrophic lateral sclerosis 3
Species: Drosophila melanogaster
Database: Alliance of Genome Resources disease annotations
Description: An amyotrophic lateral sclerosis that has material basis in mutation in the SQSTM1 gene on chromosome 5q35.
Identifier: DOID:0110068
Synonyms: FTDALS3
Parent terms: is a genetic disease; is a Frontotemporal Dementia and/or Amyotrophic Lateral Sclerosis
Evidence codes: IEA electronic annotation

Associated genes (1):
- ref(2)P (refractory to sigma P): implicated via orthology, IEA based on SQSTM1 (Hsa)
